Organism: Homo sapiens
Source: MSigDB 2026.2.Hs, GO molecular function

Members (7):
CCL3 CCL4 CCL5 CNIH4 JAK1 NES STAT3

Gene set: GOMF_CCR5_CHEMOKINE_RECEPTOR_BINDING
CCR5 chemokine receptor binding
Exact source: GO:0031730
